Gene set: Tumor Immunity
Species: Homo sapiens
Database: Enrichr library DisGeNET
Set type: genes associated with a disease
Resource: https://www.disgenet.org

Genes (133):
PSG2 JUND CD86 HLA-DRB6 HSPD1 TNF PROS1 CD27 CTLA4 CD1D PLAG1 TYRP1 KLRC4-KLRK1 AZIN2 IL10RA IL2 AKT1 LPAR2 MPL ARHGEF5 MIR142 IFNG PDCD1LG2 CD200 ANTXR1
FOXP3 GPR42 TRBV20OR9-2 KLRK1 CEACAM5 LINC00328 ISG20 IL33 TLR7 ACKR3 ADRA2B HAVCR1 IL10 FOSB CD80 ADRA1A CCL21 NPEPPS MSLN BTN3A1 AHR BIRC5 HSPA1A LOC105369230 IL10RB
IL17A E2F1 KLK3 SCGB2A2 BRCA1 TAM CEACAM7 BTN3A2 FCGR3A HLA-A GPC3 TNFRSF9 TERT TDO2 TLR8 TNFSF14 APC HLA-DRB9 CD274 LINC01194 CDKN2A IL2RA PRRT2 ISG15 PMEL
IGF1R TIMELESS VTCN1 CDR2 JUNB MUC1 TPI1 IFNA1 STAT6 CD28 CIITA PTPN11 TP53 CXCR6 CCR4 FOS AFP ICAM1 CD40LG BRS3 FPR2 TAT IL13 TNFRSF4 MRC1
PEG10 ERBB2 CALR PSAT1 HLA-G IFI30 KDR GADL1 CD58 CCL5 PDE5A EDNRA NCR3LG1 TNFRSF25 LGALS1 HSPA1B JUN IL9 HLA-C HAVCR2 IDO1 IL18 STAT3 SSTR4 TNFSF9
FCGR3B HSP90B1 IFNA13 CEACAM3 IL15 CSF2 TNFRSF18 AREG
